synapsis defective
Caenorhabditis elegans, WormBase phenotype annotations

Animals exhibit defects in the stabilization of homologue pairing, which occurs through the initiation and formation of the synaptonemal complex, during meiosis.

Identifier: WBPhenotype:0001813
Parent terms: is a meiotic chromosome organization variant

Genes whose perturbation gives this phenotype (13):
- smo-1 (Small ubiquitin-related modifier): (allele) WBPaper00032296
- dlc-1 (Dynein light chain 1, cytoplasmic): (RNAi) WBPaper00035192
- K12C11.1 (Peptidase M24 domain-containing protein;Xaa-Pro dipeptidase): (allele) WBPaper00032296
- syp-2 (Biogenesis of lysosome-related organelles complex 1 subunit 1): (RNAi) WBPaper00006086; (RNAi) WBPaper00044282
- syp-3 (Synaptonemal complex protein 3): (RNAi) WBPaper00044282
- him-3 (HORMA domain-containing protein): (RNAi) WBPaper00003675
- zim-3 (C2H2-type domain-containing protein): (RNAi) WBPaper00035521
- zim-2 (C2H2-type domain-containing protein): (RNAi) WBPaper00035521
- chk-2 (Serine/threonine-protein kinase chk-2): (RNAi) WBPaper00004767
- syp-1 (uncharacterized protein): (RNAi) WBPaper00035521; (RNAi) WBPaper00044282
- chkr-2 (non-specific serine/threonine protein kinase): (RNAi) WBPaper00004767
- zim-1 (C2H2-type domain-containing protein): (RNAi) WBPaper00035521
- scc-2 (Nipped-B-like protein scc-2): (RNAi) WBPaper00040110
